Cell type: Keratinocyte, Epithelium
Species: Mus musculus
Database: CellMarker 2.0
Cell Ontology: CL:0000312
Papers: Zinc fixation preserves flow cytometry scatter and fluorescence parameters and allows simultaneous analysis of DNA content and synthesis, and intracellular and surface epitopes. Cytometry. Part A : the journal of the International Society for Analytical 2010 (PMID 20653019)
Tissue: Epithelium
Condition: normal

Marker genes (3):
- Ly6a (lymphocyte antigen 6 family member A): reported as Sca-1; experiment (PMID 20653019)
- Integrin alpha-6: experiment (PMID 20653019)
- Cd34 (CD34 antigen): experiment (PMID 20653019)
